Gene set: PMC4496176-oncotarget-06-8687-s003.xls-breast Up-Regulated-02010 ABC Transporters 17
Species: Homo sapiens
Database: Enrichr library Rummagene signatures
Study: PMC4496176
Set type: gene sets mined from supplementary tables of open-access papers
Resource: https://rummagene.com/

Labelled up (11):
FOXI1, GATA1, IL6, KLF12, LEF1, MEF2A, MYOD1, NF1, RFX1, STAT3, ZBTB16
